Organism: Homo sapiens
Source: Harmonizome dataset PFOCR Pathway Figure Associations 2023
Set type: pathway

Genes (9):
MYD88 IRAK1 CD14 TOLLIP TIRAP MAL IRAK4 TRAF6 JAK2

Gene set: PMC2866141__F4
Molecular Basis of Pulmonary Alveolar Proteinosis (Pathway Figure Optical Character Recognition, )
Study: PMC2866141
Link: https://pfocr.wikipathways.org/figures/PMC2866141__F4.html
